RGS2
Homo sapiens, miEAA, NPInter mature

microRNAs (124):
- hsa-miR-466
- hsa-miR-4255
- hsa-miR-203a-3p
- hsa-miR-17-3p
- hsa-miR-548n
- hsa-miR-148b-3p
- hsa-miR-30b-3p
- hsa-miR-136-3p
- hsa-miR-548c-3p
- hsa-miR-194-5p
- hsa-miR-323a-3p
- hsa-miR-26b-3p
- hsa-miR-4272
- hsa-miR-641
- hsa-miR-30c-1-3p
- hsa-miR-520g-3p
- hsa-miR-490-3p
- hsa-miR-302d-3p
- hsa-miR-183-3p
- hsa-miR-299-3p
- hsa-miR-374b-3p
- hsa-miR-630
- hsa-miR-32-3p
- hsa-miR-4328
- hsa-miR-593-3p
- hsa-miR-124-3p
- hsa-miR-668-3p
- hsa-miR-181b-5p
- hsa-miR-519d-3p
- hsa-miR-606
- hsa-miR-516a-3p
- hsa-miR-1278
- hsa-miR-141-3p
- hsa-miR-633
- hsa-miR-516b-3p
- hsa-miR-150-3p
- hsa-miR-885-3p
- hsa-miR-548m
- hsa-miR-548d-3p
- hsa-miR-802
- hsa-miR-509-3-5p
- hsa-miR-200a-3p
- hsa-miR-126-3p
- hsa-miR-548l
- hsa-miR-892b
- hsa-miR-4282
- hsa-miR-193a-3p
- hsa-miR-302b-3p
- hsa-miR-509-3p
- hsa-miR-1271-5p
- hsa-miR-520h
- hsa-miR-548u
- hsa-miR-338-3p
- hsa-miR-548b-3p
- hsa-miR-548j-5p
- hsa-miR-577
- hsa-miR-30d-3p
- hsa-miR-622
- hsa-miR-373-3p
- hsa-miR-4310
- hsa-miR-193b-3p
- hsa-miR-616-3p
- hsa-miR-1179
- hsa-miR-361-3p
- hsa-miR-30a-3p
- hsa-miR-1305
- hsa-miR-93-3p
- hsa-miR-20a-3p
- hsa-miR-181d-5p
- hsa-miR-551b-3p
- hsa-miR-1910-5p
- hsa-miR-186-3p
- hsa-miR-377-3p
- hsa-miR-548t-5p
- hsa-miR-4280
- hsa-miR-106a-3p
- hsa-miR-496
- hsa-miR-15b-3p
- hsa-miR-2115-3p
- hsa-miR-548f-3p
- hsa-miR-548h-5p
- hsa-miR-499a-3p
- hsa-miR-548i
- hsa-miR-27a-3p
- hsa-miR-106b-3p
- hsa-miR-548k
- hsa-miR-138-2-3p
- hsa-miR-559
- hsa-miR-3121-3p
- hsa-miR-638
- hsa-miR-590-3p
- hsa-miR-302c-3p
- hsa-miR-16-2-3p
- hsa-miR-21-3p
- hsa-miR-3143
- hsa-miR-944
- hsa-miR-561-3p
- hsa-miR-223-3p
- hsa-miR-16-1-3p
- hsa-miR-543
- hsa-miR-181c-3p
- hsa-miR-513a-3p
- hsa-miR-935
- hsa-miR-22-3p
- hsa-miR-30e-3p
- hsa-miR-548a-5p
- hsa-miR-567
- hsa-miR-3148
- hsa-miR-1243
- hsa-miR-205-3p
- hsa-miR-101-3p
- hsa-miR-342-3p
- hsa-miR-374a-3p
- hsa-miR-656-3p
- hsa-miR-195-3p
- hsa-miR-27b-3p
- hsa-miR-548w
- hsa-miR-369-3p
- hsa-miR-1208
- hsa-miR-182-3p
- hsa-miR-96-3p
- hsa-miR-526b-3p
- hsa-miR-20b-3p
- hsa-miR-3168
